Curated Gene Ontology annotations of one organism
Evidence codes: EXP inferred from experiment; IDA direct assay; IEP expression pattern; ISS sequence or structural similarity

calcium ion binding (molecular function, GO:0005509)
- PPAE1 (Phenoloxidase-activating enzyme 1): enables, ISS

serine-type endopeptidase activity (molecular function, GO:0004252)
- PPAE1: enables, IDA PMID:19557749

tyrosinase activity (molecular function, GO:0004503)
- PPO1 (Phenoloxidase 1): enables, ISS

response to mechanical stimulus (biological process, GO:0009612)
- PPAE1: involved in, IEP PMID:19557749

zymogen activation (biological process, GO:0031638)
- PPAE1: involved in, IDA PMID:19557749

cytosol (cellular component, GO:0005829)
- mg7 (MG7): part of, IDA PMID:22470457

extracellular region (cellular component, GO:0005576)
- PPAE1: located in, IDA PMID:19557749
- PPO1: located in, EXP PMID:16185666

Organism: Spodoptera litura
